Organism: Danio rerio
Source: singleCellBase
Tissue: Embryos

Markers, PMID 31782996 (2):
- grk1a (G protein-coupled receptor kinase 1 a)
- opn1lw2 (opsin 1 (cone pigments), long-wave-sensitive, 2)

Cell type: Photoreceptors, Embryos
Papers: A single-cell transcriptome atlas for zebrafish development
